# RABEPRAZOLE

Organism: Homo sapiens
Source: Probes & Drugs

Targets (41):
- ABCB11 (ATP binding cassette subfamily B member 11): cellular pActivity 4.47
- ABCG2 (ATP binding cassette subfamily G member 2 (JR blood group)): biochemical pActivity 5.07
- ACHE (acetylcholinesterase (Yt blood group)): biochemical pActivity 4.78
- ADORA1 (adenosine A1 receptor): biochemical pActivity 4.65
- ADORA3 (adenosine A3 receptor): biochemical pActivity 5.66; cellular pActivity 5.62
- ADRA1A (adrenoceptor alpha 1A): biochemical pActivity 5.3
- ADRA2B (adrenoceptor alpha 2B): cellular pActivity 5.93
- ALDH1A1 (aldehyde dehydrogenase 1 family member A1): biochemical pActivity 5.22
- AMPC: biochemical pActivity 4.65
- ATP4A (ATPase H+/K+ transporting subunit alpha): inhibitor; drug target
- ATP4B (ATPase H+/K+ transporting subunit beta): inhibitor; drug target
- DDAH1 (dimethylarginine dimethylaminohydrolase 1): biochemical pActivity 4.28
- DRD3 (dopamine receptor D3): cellular pActivity 5.86
- ENGASE (endo-beta-N-acetylglucosaminidase): cellular pActivity 5.35
- FASN (fatty acid synthase): biochemical pActivity 4.76
- FBXO3 (F-box protein 3): biochemical pActivity 4.95
- FFP: biochemical pActivity 4.2
- GAA (alpha glucosidase): biochemical pActivity 4.45
- HPGD (15-hydroxyprostaglandin dehydrogenase): biochemical pActivity 4.95
- HTR1A (5-hydroxytryptamine receptor 1A): biochemical pActivity 4.89
- HTR2B (5-hydroxytryptamine receptor 2B): cellular pActivity 4.92
- HTR3A (5-hydroxytryptamine receptor 3A): biochemical pActivity 5.22
- IDE (insulin degrading enzyme): cellular pActivity 4.96
- KCNH2 (potassium voltage-gated channel subfamily H member 2): biochemical pActivity 5.27
- KMT2A (lysine methyltransferase 2A): cellular pActivity 6.31
- LMNA (lamin A/C): biochemical pActivity 7.55
- MAPT (microtubule associated protein tau): biochemical pActivity 4.92
- NPC1 (NPC intracellular cholesterol transporter 1): biochemical pActivity 5.5
- NPY1R (neuropeptide Y receptor Y1): biochemical pActivity 4.69
- OPRM1 (opioid receptor mu 1): biochemical pActivity 5.1
- PDE4D (phosphodiesterase 4D): biochemical pActivity 5.1
- PKM (pyruvate kinase M1/2): biochemical pActivity 4.55
- PTGS1 (prostaglandin-endoperoxide synthase 1): biochemical pActivity 5.38
- RAB9A (RAB9A, member RAS oncogene family): biochemical pActivity 5.55
- REP: biochemical pActivity 6.13
- SARM1 (sterile alpha and TIR motif containing 1): biochemical pActivity 5.48; cellular pActivity 5.49
- SLC6A2 (solute carrier family 6 member 2): biochemical pActivity 4.75
- TBXA2R (thromboxane A2 receptor): biochemical pActivity 4.94
- UREA: biochemical pActivity 6.54
- UREB: biochemical pActivity 6.54
- WDR5 (WD repeat domain 5): cellular pActivity 6.31
